# 5-Hydroxytryptamine biosynthesis

Organism: Rattus norvegicus
Source: PANTHER Pathway, Enrichment Map gene sets
Note: members projected from human orthologs

Genes (3):
Ddc, Tph1, Tph2

Identifier: P04371
